Organism: Mus musculus
Source: Gene Ontology annotations
Aspect: biological process
Evidence codes: IEA electronic annotation

Genes annotated directly (1):
- Hsp90aa1 (heat shock protein 90, alpha (cytosolic), class A member 1): involved in, IEA

GO term: neurofibrillary tangle assembly
The aggregation, arrangement and bonding together of a set of components to form a neurofibrillary tangle.
Identifier: GO:1902988
Synonyms: neurofibrillary tangle formation
Parent terms: is a inclusion body assembly
